Inh L1-2 SST CLIC6, allen brain
Homo sapiens, Human Reference Atlas ASCT+B tables

Located in: Primary motor cortex
Organ: allen brain
References: Bakken, Trygve E et al. 2021. “Comparative Cellular Analysis of Motor Cortex in Human, Marmoset and Mouse.” Nature 598 (7879): 111–19. https://doi.org/10.1038/s41586-021-03465-8.; https://doi.org/10.1038/s41586-021-03465-8

Gene markers (3):
ARHGAP42 NEDD4 TAC1
